Organism: Homo sapiens
Source: ChEA3 tissue library, endocrine glands
Content: genes co-expressed with the factor in samples of this tissue

Co-expressed genes (300):
ATN1, SUPT5H, ZMIZ2, CIC, TLE5, PBX2, MINK1, RAB11FIP3, PRR14, PRRC2A, UBTF, ATP13A1, BAHCC1, U2AF2, ZNF512B, INO80E, AKT1, HIRIP3, NFIC, RUSF1, HDAC7, ZBTB4, LRCH4, ZNF865, PRKCSH,
GSDMD, TMEM259, FBRS, INPPL1, ZDHHC8, RING1, PXN, SH2B1, NCOR2, SGSM2, TAOK2, WDR6, SH3GLB2, STAT6, SNRNP70, SIX5, CAMSAP3, CNOT12, ZNF768, PIGQ, MEF2D, ZNF575, RAB11B, SORBS3, GGT7,
CSNK1G2, AC255361.1, AGAP3, CCHCR1, SLC38A10, CSNK1D, HNRNPA0, ZNF219, ANAPC2, FKBP8, SRRT, PLVAP, OGFR, CNOT3, PPP6R1, SNPH, USF2, DVL3, TMEM129, SLC12A4, INTS1, TEX261, HNRNPA2B1, PCBP4, SCAF1,
SART1, ENG, TAF15, ZNF467, RXRB, FUS, SDF4, TAB1, PICK1, STK25, EIF3C, ABTB1, PIP5K1C, SETD1B, TAF1C, CBX7, CIZ1, RAI1, PPP1R12C, TRIM26, MAP3K11, PLXNB2, ZNF692, MXD4, PCGF2,
UBA1, CLASRP, ACBD4, DCST2, ENGASE, DNAJB2, SRRM2, EML3, SAFB, FHIP2B, VANGL2, AGPAT1, ZNF428, PPARD, ANO7L1, DDX54, SPRYD3, MLLT6, CASKIN2, ZNF76, PIGO, LAMA5, CLSTN3, TAF6L, EFS,
ZNF777, HNRNPUL2, GIT1, MBD6, ZNF513, CDIPT, GAK, XXCOS-LUCA11.5, PPP2R5B, HNRNPH3, LEMD2, CEP131, SMARCA4, PHF2, RAB5B, ABCA7, CPLANE2, POLRMT, RGS14, EXOC7, VARS2, PTMS, ZER1, PYGO2, SIGIRR,
GOLGA2, SF1, CPSF1, FGF17, ATXN7L3, ZBTB12, GORASP1, GTF2F1, DYNC2I2, TSC2, DUS1L, CHD3, PTPA, MTA1, ZBTB22, PFKL, DDR1, ADGRL1, PPM1M, COASY, ATXN2L, DDX42, DTX3, ACIN1, LDLRAP1,
DAB2IP, ZNF784, PHC1P1, FLOT1, GAA, USP20, SMO, ZNF598, ARHGEF16, ABCA2, TBCD, SSH3, ODAD4, ARVCF, MEN1, NPIPA1, RP13-608F4.5, RECQL5, GNL1, FOXP4, PRSS16, SLC16A8, RHPN1, SCRIB, NFE2L1,
FBRSL1, XAB2, GLYR1, HNRNPA3, CAMTA2, ZC3H7B, CCDC61, PATZ1, CDK11B, PRPF40B, RAB25, PI4KB, TEKTIP1, MAN2A2, SEPTIN8, NCSTN, ILF3, AP1M2, LTBP3, MIB2, TRIM8, NUMA1, LARP1, CEP170B, CNKSR1,
ACTR1B, NBEAL2, AC006449.1, AC006449.2, PARP10, CSRP1, PRPF6, UPF1, HIP1R, NSMF, TSPOAP1, RIPOR1, ANXA9, ASMTL, IGSF8, RHOT2, RERE, FHOD1, FIZ1, FCF1P2, SACK1H, CCDC92, PABPN1, ISY1-RAB43, ACOX2,
RXRA, HNRNPD, RP4-669P10.19, CALCOCO1, BCAR1, UNK, TATDN2, AKAP8L, NOXA1, MLLT1, PHC1, ARF3, CLPTM1L, LZTR1, ARAP1, TOM1L2, RP4-798A17.5, ENKD1, SPATA20, DYNLRB2, KMT2B, PHF1, CYB561, NRBP2, PTMA,
GTPBP6, FBXL19, CTSZ, RP11-163E9.2, CDK16, INPP5J, FBXL16, NELFB, GRIK5, GANAB, ZNF837, SLC25A23, TSPAN9, CPSF7, WDR1, AXIN1, AC138969.4, FLII, PPP6R2, SLC22A17, GIPC3, PLD2, CAPNS1, ARAP3, ZBTB7B

Transcription factor: PRR12 (proline rich 12)
